# DNA polymerase processivity factor activity

Organism: Homo sapiens
Source: Gene Ontology annotations
Aspect: molecular function
Evidence codes: IBA biological aspect of ancestor; IDA direct assay; IEA electronic annotation; NAS non-traceable author statement

An enzyme regulator activity that increases the processivity of polymerization by DNA polymerase, by allowing the polymerase to move rapidly along DNA while remaining topologically bound to it.

Genes annotated directly (2):
- PCNA (proliferating cell nuclear antigen): enables, IEA; IBA
- POLG2 (DNA polymerase gamma 2, accessory subunit): enables, IDA PMID:10608893; IDA (has input POLG; part of DNA synthesis involved in DNA replication) PMID:19837034; IDA (has input POLG; part of DNA synthesis involved in DNA replication) PMID:19858216; IDA PMID:26056153; 2 more

Complexes and other annotated entities (1):
- PCNA homotrimer: enables, NAS PMID:24939902

Identifier: GO:0030337
Synonyms: processivity clamp
Parent terms: is a enzyme activator activity
